Disease: NEURODEVELOPMENTAL DISORDER WITH DYSMORPHIC FACIES, ABSENT SPEECH AND AMBULATION, AND BRAIN ABNORMALITIES
Species: Homo sapiens
Database: Rat Genome Database disease ontology annotations
Description: This disease is a severe developmental disorder characterized by dysmorphic facies and brain abnormalities at birth or in early infancy. Brain imaging shows cortical atrophy, thin corpus callosum, and hypomyelination.
Identifier: DOID:9009268
Synonyms: NEDFSAB
Parent terms: is a Neurodevelopmental Disorders
Evidence codes: IAGP association of genotype and phenotype

Genes annotated directly (1):
- CHASERR (CHD2 adjacent suppressive regulatory RNA): IAGP from ClinVar; IAGP from OMIM
